Organism: Drosophila melanogaster
Source: FlyBase gene groups

Members (7):
BI-1 CG2076 CG30379 Lfg Mics1 Nmda1 Recs1

Gene group: Transmembrane bax inhibitor motif containing protein family (TMBIM)
Identifier: FBgg0001879
Parent terms: subgroup of Calcium channel subunits (CAC)
